Transcription factor: HOXC12 (homeobox C12)
Species: Homo sapiens
Database: ChEA3, ARCHS4 co-expression library
Content: the 300 genes whose expression follows the factor's most closely across public RNA-seq samples

Co-expressed genes (300):
SELENBP1, HOXD12, HOXC11, HOXC13, OR51F1, AIDA, HOXC10, AKT2, FOLH1, ACTN4, AMACR, HOXD9, HOXD10, MANEA, PAF1, PLEKHG2, SAMD4B, RPS16, SUPT5H, HOXC6, FBL, RHPN2, PSMC4, MAOA, PAK4,
HOXD11, STEAP1, GRB10, NFIX, STEAP2, CDX2, P2RX3, GOLGA2P7, LRATD2, MED29, OR51E2, ROBO3, FOXRED2, EPHX1, OR4R2P, HOXB6, LBX1, TIMM50, MAGEA3, EIF4G1, LDOC1, EPN3, SORD, MAGEA2, POM121L10P,
PRRC2A, AMOTL1, CBX8, MAGEA2B, OR5M7P, IRAK1, EFNA3, NHSL3, GRHL2, RNF187, SLC25A10, HOXB8, IGHV1OR15-6, MAGEA12, U2AF2, MTATP6P22, SCGB2A2, ADAM15, PTPRF, HDGF, MME, HOXB13, HOXC4, EHF, TANC1,
OPRK1, UGT2B17, JAG2, MAGEA6, WIZ, VWA1, TBX3, OR51D1, GSTM3P2, ZNF664, MEOX2, CBX4, HDLBP, SACK1H, VARS1, ARHGAP29, MYO1C, CNOT12, CREB3L4, MAGEA4, FOXC1, DIRC1, KRTAP6-3, FOXA1, ANLN,
RPL22L1, PROM2, CAPNS1, SLC4A2, SCRIB, TAS1R1, HOXD4, MIA3, TSLIG3A, OR5M11, PTK7, MAZ, AARD, PRPF19, JPT2, CLUH, SREBF1, RAB25, NOTCH3, SH3BP4, SAMD11, SNX18P24, SOSTDC1, TBX1, NETO1,
TSPAN15, SLC2A4RG, TRIM28, POFUT1, CDC42BPG, INTS1, SPINT2, IPO7, EIF3B, GASK1B, NXPH4, PPIA, ATN1, OBP2B, PRR27, FBXO17, DAG1, GANAB, NACC1, CSAG3, GCN1, TLL1, BLTP2, AQP5, CEP55,
CHD3, ADGRG6, CCDC85C, AP2B1, PRICKLE4, ERGIC1, NOC2L, MYOF, PYCR1, KLK5, PAGE1, FZD1, UBA1, BAG6, RIPK4, TTLL12, CENPB, IQGAP3, RAB1B, FKBP4, SF3B4, TPX2, MYO6, LRP5, PODXL2,
JUP, TAOK2, SENP3, CAPRIN1, ACNATP, NFE2L1, FNDC10, GTF3C1, AKT1S1, FBXO27, SHC1, EPHB3, COMT, ENSA, C1QTNF8, RANGAP1, HOXB9, UBQLN4, SEMA4B, TRAF7, TRAP1, AP1M2, SIX1, LARP1, FASN,
GIPC1, FOXF2, LMNB2, SKOR2, EIF4G2, SMIM12P1, HNRNPL, TM7SF2, ABCC1, TGFB2, ZNF768, RNF40, TRBV22-1, ELOA3DP, DVL3, DUX4L34, NET1, APH1A, BCL9L, SMG5, SAPCD2, VANGL1, SUSD2, KRT9, PYGB,
DDR1, RAD23B, PTPA, PIK3R3, RPL37, CPT1A, HOXB3, MYBBP1A, FGFRL1, CSAG1, CS, CDC42BPB, ELMO3, DCUN1D5, ME1, RGL2, HNRNPUL2-BSCL2, AKT1, MTFR1, ERBB3, RAI1, BAIAP2L1, FOXM1, PCNX3, ARHGEF34P,
EPN1, LRRC59, ZNF598, SPATA20, EPHB4, SF3B2, HOXA10, HOXD13, YKT6, DKK2, SLC39A4, ALX4, AZGP1, AP1S1, TMEM132E, PSMD3, CASZ1, SEC61A1, DVL1, CICP23, HSPA8P17, CANT1, PKP3, ACACA, CCT3,
RHOD, DAP3, PLXNB2, UBE2M, EIF2AK1, ANKRD52, RAD21, URI1, KIFC1, RPL8, ABCD1P2, CMTM4, SLC52A2, ESRP2, STAU1, GALNT2, PRKCSH, TBC1D9B, SCAF1, MAST2, PTMS, UBAP2L, MLLT1, RPS13P2, FAM120A
